# rfx3

Organism: Homo sapiens
Source: Harmonizome dataset GeneRIF Biological Term Annotations
Set type: biological term
Association: gene-biological term associations from literature-supported statements describing functions of genes
Measurement: association by literature curation

regulatory factor X, 3 (influences HLA class II expression). This gene is a member of the regulatory factor X gene family, which encodes transcription factors that contain a highly-conserved winged helix DNA binding domain. The protein encoded by this gene is structurally related to regulatory factors X1, X2, X4, and X5. It is a transcriptional activator that can bind DNA as a monomer or as a heterodimer with other RFX family members. Multiple transcript variants encoding different isoforms have been described for this gene. [provided by RefSeq, Aug 2013] (NCBI Entrez Gene Database, 5991)

Genes (2):
FOXJ1, RFX3
